Phenotype: Megarectum
Species: Homo sapiens
Database: Human Phenotype Ontology gene annotations
Description: An abnormal dilation of the rectum. There is a large filled rectum as a result of underlying innervation or muscular abnormalities, which remains after disimpaction of the rectum.
Identifier: HP:0025024
Parent terms: is a Abnormal rectum morphology

Genes with this phenotype in their diseases (2):
- INSR (insulin receptor): Donohue syndrome (ORPHA:508, occasional)
- OTUD5 (OTU deubiquitinase 5): multiple congenital anomalies-neurodevelopmental syndrome, X-linked (OMIM:301056, 1/10)
